# Isolated somatotropin deficiency

Organism: Homo sapiens
Source: DisGeNET, all sources
Class: Disease or Syndrome

Score 0.3 or more (3):
GH1, GHRHR, IGSF1

Score 0.1 to 0.3 (87):
GHR, SOX3, HESX1, POMC, LEPR, BTK, GHSR, GLI2, GNAS, STAT5B, LHX3, TP63, STX16, RNPC3, CAV1, CDKN1C, EIF2S3, BPTF, FLNB, FOS, GLI3, HRAS, IGF1, IGF2, IGFBP3,
SNHG14, KMT2A, NDN, NFKB2, PCSK1, PDE4D, PITX2, POLE, POLG, POU3F4, PPARG, PRKAR1A, SHH, SNRPN, SOX2, TBCE, TBX2, ZNF711, MKRN3, ALMS1, SMC1A, HERC2, SLC7A7, PREPL, SEMA3E,
WASHC5, ARNT2, MKRN3-AS1, AGPAT2, PNPLA6, POLR3A, PUF60, KATNIP, ADNP, GPR161, NPAP1, COG4, SIN3A, BSCL2, GMNN, MAGEL2, RBM28, MSTO1, RFWD3, FANCI, SLC29A3, CHD7, IARS2, THOC2, SRD5A3,
DCAF17, TMEM67, MARS2, ADAT3, PWAR1, VPS13B, H19, CAVIN1, SNORD115-1, SOX2-OT, PWRN1, SNORD116-1

Score below 0.1, mostly text-mined (78):
- GHRH (growth hormone releasing hormone)
- LEP (leptin)
- POU1F1 (POU class 1 homeobox 1)
- PROP1 (PROP paired-like homeobox 1)
- LHX4 (LIM homeobox 4)
- HTC2 (hypertrichosis 2 (generalized, congenital))
- OTX2 (orthodenticle homeobox 2)
- PRL (prolactin)
- SDS (serine dehydratase)
- CYP19A1 (cytochrome P450 family 19 subfamily A member 1)
- IGHD (immunoglobulin heavy constant delta)
- PHEX (phosphate regulating endopeptidase X-linked)
- KMT2D (lysine methyltransferase 2D)
- HGH1 (HGH1 cochaperone)
- RETN (resistin)
- ALB (albumin)
- APOE (apolipoprotein E)
- AR (androgen receptor)
- BMP2 (bone morphogenetic protein 2)
- CD34 (CD34 molecule)
- CGA (glycoprotein hormones, alpha polypeptide)
- CGB3 (chorionic gonadotropin subunit beta 3)
- CLCN5 (Cl-/H+ antiporter 5)
- CLCNKB (chloride voltage-gated channel Kb)
- CREB1 (cAMP responsive element binding protein 1)
- CRP (C-reactive protein)
- CELSR2 (cadherin EGF LAG seven-pass G-type receptor 2)
- EGFR (epidermal growth factor receptor)
- GCG (glucagon)
- GCH1 (GTP cyclohydrolase 1)
- GNRH1 (gonadotropin releasing hormone 1)
- NR3C1 (nuclear receptor subfamily 3 group C member 1)
- HLCS (holocarboxylase synthetase)
- HP (haptoglobin)
- HPT (hypoparathyroidism)
- IGFALS (insulin like growth factor binding protein acid labile subunit)
- IL1A (interleukin 1 alpha)
- JAK2 (Janus kinase 2)
- KCNQ1 (potassium voltage-gated channel subfamily Q member 1)
- LDLR (low density lipoprotein receptor)
- LMNA (lamin A/C)
- LPL (lipoprotein lipase)
- PAX6 (paired box 6)
- PIK3CA (phosphatidylinositol-4,5-bisphosphate 3-kinase catalytic subunit alpha)
- PPP1CB (protein phosphatase 1 catalytic subunit beta)
- PTH (parathyroid hormone)
- REN (renin)
- SHOX (SHOX homeobox)
- SLC6A3 (solute carrier family 6 member 3)
- SLC20A1 (solute carrier family 20 member 1)
- SOD1 (superoxide dismutase 1)
- SST (somatostatin)
- STAT5A (signal transducer and activator of transcription 5A)
- TBX5 (T-box transcription factor 5)
- TBX3 (T-box transcription factor 3)
- TH (tyrosine hydroxylase)
- TRPS1 (transcriptional repressor GATA binding 1)
- KDM6A (lysine demethylase 6A)
- VDR (vitamin D receptor)
- SOCS2 (suppressor of cytokine signaling 2)
- AIP (AHR interacting HSP90 co-chaperone)
- ADIPOQ (adiponectin, C1Q and collagen domain containing)
- KIAA0753 (KIAA0753)
- AKT3 (AKT serine/threonine kinase 3)
- IFT172 (intraflagellar transport 172)
- FBXO8 (F-box protein 8)
- CYCS (cytochrome c, somatic)
- XYLT1 (xylosyltransferase 1)
- FBRS (fibrosin)
- FSD1 (fibronectin type III and SPRY domain containing 1)
- AKNA (AT-hook transcription factor)
- AMN (amnion associated transmembrane protein)
- GPR101 (G protein-coupled receptor 101)
- FSD1L (fibronectin type III and SPRY domain containing 1 like)
- CGB5 (chorionic gonadotropin subunit beta 5)
- CGB8 (chorionic gonadotropin subunit beta 8)
- PROKR2 (prokineticin receptor 2)
- IS1 (Adolescent idiopathic scoliosis)

UMLS: C3714796
